# cysteine synthase activity

Organism: Candida albicans SC5314
Source: Gene Ontology annotations
Aspect: molecular function
Evidence codes: IBA biological aspect of ancestor; IEA electronic annotation

Catalysis of the reaction: O3-acetyl-L-serine + hydrogen sulfide = L-cysteine + acetate.

Genes annotated directly (2):
- MET15 (bifunctional cysteine synthase/O-acetylhomoserine aminocarboxypropyltransferase): enables, IBA
- CAALFM_C704210CA (uncharacterized protein): enables, IEA; IBA

Identifier: GO:0004124
Synonyms: cysteine synthase activity, acting on O-acetyl-L-serine
Parent terms: is a transferase activity, transferring alkyl or aryl (other than methyl) groups
